Cell type: Multipotent progenitor cell, Bone marrow
Species: Mus musculus
Database: CellMarker 2.0
Cell Ontology: CL:0000837
Papers: A single-cell resolution map of mouse hematopoietic stem and progenitor cell differentiation. Blood 2016 (PMID 27365425) | Reconstructing blood stem cell regulatory network models from single-cell molecular profiles. Proceedings of the National Academy of Sciences of the United States of America 2017 (PMID 28584094) | Population snapshots predict early haematopoietic and erythroid hierarchies. Nature 2018 (PMID 29466336) | Single cell transcriptomics identifies a unique adipose lineage cell population that regulates bone marrow environment. eLife 2020 (PMID 32286228)
Tissue: Bone marrow
Condition: normal

Marker genes (14):
- Atxn1 (ataxin 1): reported as Sca1; experiment (PMID 32286228)
- Cd34 (CD34 antigen): single-cell sequencing (PMID 27365425, 28584094)
- Cd48 (CD48 antigen): experiment (PMID 32286228)
- cKit: experiment (PMID 32286228)
- Fcgr2b (Fc receptor, IgG, low affinity IIb): reported as CD32; single-cell sequencing (PMID 27365425)
- Fcgr3 (Fc receptor, IgG, low affinity III): reported as CD16; single-cell sequencing (PMID 27365425)
- Flt3 (FMS-like tyrosine kinase 3): single-cell sequencing (PMID 28584094)
- Gcnt2 (glucosaminyl (N-acetyl) transferase 2): single-cell sequencing (PMID 29466336)
- Hlf (HLF transcription factor, PAR bZIP family): single-cell sequencing (PMID 29466336)
- IL7Ra: single-cell sequencing (PMID 28584094)
- Kit (Kit proto-oncogene receptor tyrosine kinase): single-cell sequencing (PMID 27365425, 28584094)
- Lin: single-cell sequencing (PMID 28584094)
- Ly6a (lymphocyte antigen 6 family member A): reported as Sca-1; single-cell sequencing (PMID 27365425, 28584094)
- Procr (protein C receptor, endothelial): single-cell sequencing (PMID 29466336)
